Gene set: Polysyndactyly trigonocephaly agenesis of corpus callosum
Species: Homo sapiens
Database: Enrichr library Rare Diseases AutoRIF ARCHS4 Predictions
Set type: genes associated with a disease
Resource: https://amp.pharm.mssm.edu/geneshot/

Genes (200):
SERPINA3, RP4-608O15.3, CYP2C9, PLXNB1, ABCC2, C9, TDO2, CDC42BPB, CFI, IGF2BP1, C2, PRODH2, NOMO1, OBSL1, MTSS2, SEMA4G, SAA4, ARG1, SREBF2, FGB, ZC3H7B, C4A, ZMYM3, CYP2C8, ABCB4,
SEC16B, PLGLB2, C8A, PAH, SLC25A47, APOM, ASGR2, HPN, ACSM5, ASGR1, RTKN, ANGPTL3, SMLR1, TSPAN9, F7, PROC, A1CF, AMBP, G6PC1, PLCG1, AOX1, AKR1C4, APOC3, C3, UGT1A4,
SLCO1B1, SERPINC1, F11, DAG1, SLC22A1, FTCD, GYS2, APOC4-APOC2, SERPINA1, APCS, UGT2B4, GJB1, ADGRL2, HGFAC, KNG1, CP, PLG, SMO, UGT2B10, FKBP10, SERPINF2, PON1, APOA2, HAO1, COL4A5,
CPB2, VTN, CYP4A11, LLGL1, C2orf72, RCOR2, MTND4P20, AFDN, SLC22A7, ATRN, MST1P2, TAT, HGD, TF, CYP2E1, MBL2, HYAL1, DUSP9, COL18A1, ORM1, A2M, FRAS1, SLC39A14, APOA5, SERPINA11,
MST1, COL27A1, LRP5, HPR, VANGL2, F5, DPYS, HS6ST1, SERPINA7, CYP8B1, SLC38A3, ADH1A, FGL1, FGFR4, HAO2, PTPRS, NFE2L1, APOB, HSD17B6, DAB2IP, GLUD1, SERPIND1, NID1, C4BPA, ORM2,
AJUBA, MYH10, ACSS3, C3P1, ANG, F2, CYP2D6, C4B_2, FGA, GPT2, C4B, HPX, TEAD2, APOH, GPC3, UROC1, AHSG, MLXIPL, BAAT, CFHR3, ALB, PIPOX, MEGF8, PTK7, HP,
LAMB2, F9, NLGN2, ITIH1, ABCB11, APOF, CFHR4, C8B, F13B, SLC13A5, CFHR5, INHBC, PTMS, PRRC2B, ITIH4, MAT1A, RRBP1, SERPINA5, ZNF219, SERPINA4, ITIH2, AGT, PCSK6, SLC2A2, ADH4,
POR, CFB, ITIH3, FGG, NEO1, IGFBP1, UGT2B7, B4GALNT4, C5, CFHR1, HPD, GLDC, CFHR2, WWC2, SALL2, EPHX1, SLC12A4, ALDH4A1, FMO3, AFM, LPA, ADH6, ABCG8, PC, AGXT
